Therapeutic Target Database, clinical trial target

Drugs by highest clinical status
Phase 1: Anti-CD133-CAR vector-transduced T cells (car-t-cell-therapy); ICT-121
Preclinical: CAR-T cells targeting CD133 (car-t-cell-therapy)

Function: Binds cholesterol in cholesterol-containing plasma membrane microdomains and may play a role in the organization of the apical plasma membrane in epithelial cells. During early retinal development acts as a key regulator of disk morphogenesis. Involved in regulation of MAPK and Akt signaling pathways. In neuroblastoma cells suppresses cell differentiation such as neurite outgrowth in a RET-dependent manner. May play a role in cell differentiation, proliferation and apoptosis.
Synonyms: Promininlike protein 1; Prominin1; Prominin-like protein 1; PROML1; MSTP061; CD133; Antigen AC133
Gene: PROM1
Target: Prominin-1 (PROM1)
